# ZBTB17 (zinc finger and BTB domain containing 17)

Organism: Homo sapiens
Source: ChEA3, ARCHS4 co-expression library
Content: the 300 genes whose expression follows the factor's most closely across public RNA-seq samples

Co-expressed genes (300):
NFKB2, SBNO2, OGFR, EHD1, TNIP1, TMEM259, PLEKHM2, GRAMD1A, MYO9B, MAN2B1, PILRA, RAB35, TCIRG1, TNFRSF1B, RAPGEF1, PIM3, ARHGEF2, LILRB2, GRK2, FBRS, TOM1, GMIP, ARAP1, TBC1D3K, HCK,
FMNL1, PLEKHO2, PPP1R18, PPP1R12C, TRAF1, SPI1, TYMP, NINJ1, SLC2A6, KCNN4, REXO1, MAP3K11, TYK2, ARFGAP1, CEBPB, BCL3, EHBP1L1, DCAF15, RNF19B, SDF4, ARHGEF1, OSCAR, MED15, ARHGAP4, CYBA,
EFHD2, PPP1R9B, VASP, GRN, TNFRSF14, CTSZ, PKN1, ANAPC2, XAB2, CLCN7, CLASRP, SLC43A2, MYO1G, AMPD3, PNPLA6, GNB2, SH3BP1, AP5Z1, UNC93B1, PARP10, CSK, PPP6R1, SIRPA, CORO7, CSNK1G2,
PSAP, DOT1L, ELF4, PFKFB3, TYROBP, LGALS9, ZNF865, SHKBP1, DPP7, SLC15A3, RIN3, CIC, LMF2, MED25, NADK, EMILIN2, EML3, GNAI2, SOCS3, MAPKAPK2, GRINA, STK40, HLA-A, ELL, ADAM8,
IL1RN, WAS, LRCH4, GAK, RELB, MAP7D1, SRC, ATP13A1, NCF1C, SIPA1, WASH2P, CYTH4, MSC, HLX, MAFG, ARRB2, NCF2, LILRB3, SLAMF7, ITGB2, PLAUR, EGLN2, SNRNP70, ABCA7, MGAT1,
IL4R, LAPTM5, SART1, SLC75A1, FAM78A, TEPSIN, NFKBIE, FCGRT, ICAM1, UBALD2, AP5B1, CD68, LENG8, PML, TFE3, TICAM1, ABCD1, DNM2, NBEAL2, ADORA2A, USP19, TFEB, TGFB1, OSBPL5, RARA,
ARL8A, DOK3, STK10, PIK3R5, STAT6, ARHGAP45, TUBGCP6, ZBTB7B, FURIN, ZNF787, STAT5A, MVP, PFKL, AQP9, FERMT3, ARHGEF18, CCR5, GPSM3, ABHD17A, ZMIZ2, NUCB1, SBF1, CYTH1, IRF5, NDOR1,
SUN2, ZYX, RAB5C, TRABD, KMT2B, TPRA1, FASTK, NEURL4, RHOG, WDR81, NR1H2, KCNAB2, GAA, HDAC7, NAPA, HDAC10, SH3BP5L, IRF7, LILRA3, ZC3H12A, PITPNM1, SIGLEC9, IFI30, ARHGDIA, MICAL1,
AKAP8L, GPR84, NCF4, FGR, HK3, RHOT2, CHMP1A, PLD3, HLA-B, SGTA, DBNL, C5AR1, CHMP4B, RAVER1, GRK6, LILRB1, DHX34, STK11, MMP9, CCDC88B, MAP2K2, ADGRE5, PLEKHO1, RPS6KA1, SZRD1,
RNH1, PARVG, IMPDH1, KLF16, PTPN6, ARHGAP30, IL10RA, CD14, RPEP5, NCF1, UNC13D, NCF1B, SF1, CCR1, ZC3H3, CTDP1, CRTC2, MIB2, IL1B, CABIN1, ZDHHC18, FPGS, SLC43A3, MRGPRE, RELT,
SLC16A3, LSP1, STXBP2, TRIP10, SNX8, TWF2, SMAP2, HIRA, CMTR1, SKIC2, HELZ2, TPD52L2, PTPN1, CXXC1, FLII, MBOAT7, CFP, XPO6, PPIF, PHRF1, RAB43, CAPN15, FBXW5, ABTB1, CORO1A,
NFAM1, UPF1, CAPG, ATP6AP1, HSF1, RBM42, S1PR4, SF3A2, TRIM25, LILRB4, RBCK1, IFNGR2, LRRC25, LIMD2, SLAMF1, MYO1F, FAM193B, WDR1, WASH3P, ATXN7L3, PRR14, METRNL, ACOD1, CD274, CHPF2
